Set: PMC7870953-41540 2021 169 MOESM9 ESM.xlsx-KLF5 Targets-Target Gene KLF5
Species: Homo sapiens
Database: Enrichr library Rummagene transcription factors
Study: PMC7870953
Set type: gene sets mined from supplementary tables of open-access papers
Resource: https://rummagene.com/

Genes (198):
ABCA3, ABRACL, ACSM5, ACTL6B, ACTN4, ADCYAP1R1, ADGRV1, ALDH3A1, ANKS1B, APOE, ARHGEF6, ARL8A, ARMCX1, ARPP21, ASTN1, ASTN2, ATP2B2, ATP6V0E2, ATP8B1, ATRNL1, B3GNT3, B3GNT5, B4GAT1, BAALC, BAIAP2L1,
BCL10, BEST1, BRINP2, CADM4, CAPN1, CASQ1, CCNL1, CDC42BPG, CDC42EP5, CLDN7, CLIC3, CNKSR1, CNN2, CNRIP1, CNTN2, COQ10A, CORO2A, CORO2B, CYP46A1, DCLK1, DCLK2, DISP3, DSC2, DSCAM, DSG2,
DTNA, DUOXA2, ELMO3, ENHO, EPCAM, ETNPPL, EVPL, EXTL1, F11R, FADS2, FAM3D, FAT3, FGFBP1, FHIP1A, FNDC5, FUT2, FUT2BP, GALNT3, GET1, GFAP, GNG7, GPKOW, GPSM1, GRB7, GRIA2,
GRIA3, GRIK4, HCN2, HDAC1, HEPACAM, IFFO1, IFIT1, IFIT1B, IFIT2, IL17RE, IL22RA1, ITPR3, JCHAIN, JUP, KCNB1, KCNC1, KCNIP1, KCNIP2, KCNK5, KCNN2, KCTD2, KCTD6, KEL, KIFAP3, KIRREL3,
KRT80, KRTCAP3, LAD1, LIF, LNX2, LRIG3, LRRC4C, LSR, MAGI2, MAL2, MALL, MAP3K21, MAPT, MDGA1, METRN, MPZL2, MRAS, MRO, NAV3, NBEAL2, NCAM2, NES, NKIRAS1, NOB1, NOVA1,
NRG3, NUDCD3, OAZ2, P2RX7, PAWR, PDLIM1, PERP, PHLDA2, PKP2, PKP3, PLEKHN1, PLS1, POLR1D, POMGNT2, PPM1E, PPP1R3F, PRAF2, PRPS2, PSD2, PTH1R, PTPN3, RADIL, RASSF6, RGS12, RHBDL3,
RPH3A, RTN1, SCNN1A, SERP2, SEZ6L, SFN, SFXN5, SHISA4, SLC12A8, SLC16A2, SLC1A2, SLC25A18, SLC39A4, SLC45A1, SLC6A1, SLPI, SMAGP, SNN, SNX27, SOD3, SPINT1, SPTBN4, SYK, SYT6, SYT9,
TIMCC, TLCD3B, TLCD5, TMEM145, TMEM39A, TMEM41A, TMOD3, TNFRSF10A, TNFRSF10B, TNFRSF10C, TNFRSF10D, TNS4, TRH, TRIM23, TRIM29, TTLL1, USP2, VASP, VXN, WBP2, YDJC, ZC3H12A, ZMYND10
